MRK-nu-1
Homo sapiens, Harmonizome dataset Sanger Dependency Map Cancer Cell Line Proteomics

cell line derived from Breast Carcinoma Tumour (Cell Model Passports, SIDM00562)

Link: https://cellmodelpassports.sanger.ac.uk/passports/SIDM00562
Set type: cell line
Association: gene-cell line associations by differential expression of genes across cell lines
Measurement: protein expression by mass spectrometry

Higher abundance (99):
AKR1A1, FBP1, DBI, DNPH1, GM2A, PCMT1, S100A4, ELOF1, ADPGK, PGK2, PDIA3, DNPEP, GMPPA, NDRG1, COMT, TFB1M, MIF, TIMCC, GALK2, TIMM8B, TIMM13, ALOX15B, ALDH2, HIP1R, USP11,
CDKL5, LOC442389, HEBP2, RMND5A, SCAF1, GGCT, ALDH4A1, REEP6, SET, KLC3, CASP14, HK2, NANS, ZC3H11A, DDT, FBP2, DNASE2, MANF, BNIP3, SNCG, GNPNAT1, SHTN1, TSTD1, CAMSAP3, DCPH1,
COX6B1, TPD52, ARFIP2, ITGB5, SUOX, TXNDC17, USO1, PDXK, KRT9, GMPPB, FAT1, POP7, GSTM3, SELENBP1, ADIRF, EIF2D, ACY1, TIMM10, IKBIP, CGREF1, AKR1E2, GOSR1, MLF2, OPLAH, TIMELESS,
MAPRE2, NUCB2, TTC9, PRKAR2A, CHCHD2, MTX3, BLVRB, HYOU1, ARFIP1, AIMP1, PIK3C2B, UAP1L1, PFKFB2, RNF113A, WDR55, AVIL, CRABP2, PLEKHA6, PGK1, TBCC, ABHD14B, AK2, SRPRB, DHX40

Lower abundance (100):
- FUBP3 (far upstream element binding protein 3)
- CASP2 (caspase 2)
- TRA2B (transformer 2 beta homolog)
- ILF2 (interleukin enhancer binding factor 2)
- MIB1 (MIB E3 ubiquitin protein ligase 1)
- GNA13 (G protein subunit alpha 13)
- MRPL20 (mitochondrial ribosomal protein L20)
- CHCHD3 (coiled-coil-helix-coiled-coil-helix domain containing 3)
- NUDT12 (nudix hydrolase 12)
- RPF1 (ribosome production factor 1 homolog)
- SUN2 (Sad1 and UNC84 domain containing 2)
- SPC25 (SPC25 component of NDC80 kinetochore complex)
- CDK5RAP1 (CDK5RAP1 mitochondrial tRNA methylthiotransferase)
- DNAAF10 (dynein axonemal assembly factor 10)
- CCNYL1 (cyclin Y like 1)
- SF3B6 (splicing factor 3b subunit 6)
- RPAP2 (RNA polymerase II associated protein 2)
- C2orf72 (chromosome 2 open reading frame 72)
- MARVELD2 (MARVEL domain containing 2)
- RFX1 (regulatory factor X1)
- IGF2BP2 (insulin like growth factor 2 mRNA binding protein 2)
- SCAF4 (SR-related CTD associated factor 4)
- MSN (moesin)
- AKT2 (AKT serine/threonine kinase 2)
- HNRNPH3 (heterogeneous nuclear ribonucleoprotein H3)
- SF3B3 (splicing factor 3b subunit 3)
- FLOT2 (flotillin 2)
- SPATS2 (spermatogenesis associated serine rich 2)
- GGT7 (gamma-glutamyltransferase 7)
- PRKAR1A (protein kinase cAMP-dependent type I regulatory subunit alpha)
- DDX28 (DEAD-box helicase 28)
- CYB5R3 (cytochrome b5 reductase 3)
- EPN1 (epsin 1)
- CD44 (CD44 molecule (IN blood group))
- ACTR8 (actin related protein 8)
- ARPC1B (actin related protein 2/3 complex subunit 1B)
- COL1A1 (collagen type I alpha 1 chain)
- BRD1 (bromodomain containing 1)
- RPTOR (regulatory associated protein of MTOR complex 1)
- C18orf63 (chromosome 18 open reading frame 63)
- DDX24 (DEAD-box helicase 24)
- GTF3C5 (general transcription factor IIIC subunit 5)
- RNF2 (ring finger protein 2)
- ATP1B1 (ATPase Na+/K+ transporting subunit beta 1)
- SSX8P (SSX family member 8, pseudogene)
- PPP1R12C (protein phosphatase 1 regulatory subunit 12C)
- NUP160 (nucleoporin 160)
- GOSR2 (golgi SNAP receptor complex member 2)
- ZMYND11 (zinc finger MYND-type containing 11)
- CWC22 (CWC22 spliceosome associated protein)
- MTFMT (mitochondrial methionyl-tRNA formyltransferase)
- FDFT1 (farnesyl-diphosphate farnesyltransferase 1)
- ZNF8 (zinc finger protein 8)
- CSNK1E (casein kinase 1 epsilon)
- SLC75A1 (solute carrier family 75 member 1)
- NUP93 (nucleoporin 93)
- MATR3 (matrin 3)
- CD58 (CD58 molecule)
- ARID3A (AT-rich interaction domain 3A)
- EFTUD2 (elongation factor Tu GTP binding domain containing 2)
- PTPN2 (protein tyrosine phosphatase non-receptor type 2)
- ITPR1 (inositol 1,4,5-trisphosphate receptor type 1)
- PHF3 (PHD finger protein 3)
- CBLL1 (Cbl proto-oncogene like 1)
- SBF1 (SET binding factor 1)
- DDX50 (DExD-box helicase 50)
- RANBP6 (RAN binding protein 6)
- MPZL1 (myelin protein zero like 1)
- DPF2 (double PHD fingers 2)
- EIF4A2 (eukaryotic translation initiation factor 4A2)
- CDC40 (cell division cycle 40)
- PNO1 (partner of NOB1 homolog)
- OGFOD1 (2-oxoglutarate and iron dependent oxygenase domain containing 1)
- CCDC12 (coiled-coil domain containing 12)
- SAMM50 (SAMM50 sorting and assembly machinery component)
- CDC42BPA (CDC42 binding protein kinase alpha)
- LDAF1 (lipid droplet assembly factor 1)
- PCID2 (PCI domain containing 2)
- CORO7 (coronin 7)
- CATSPER3 (cation channel sperm associated 3)
- PPP3CA (protein phosphatase 3 catalytic subunit alpha)
- HNRNPR (heterogeneous nuclear ribonucleoprotein R)
- AAMDC (adipogenesis associated Mth938 domain containing)
- IFI16 (interferon gamma inducible protein 16)
- PPP1R18 (protein phosphatase 1 regulatory subunit 18)
- ITGAV (integrin subunit alpha V)
- URB1 (URB1 ribosome biogenesis factor)
- EIF4A3 (eukaryotic translation initiation factor 4A3)
- C4A (complement C4A (Chido/Rodgers blood group))
- NUDT21 (nudix hydrolase 21)
- CYB5B (cytochrome b5 type B)
- SNX24 (sorting nexin 24)
- METTL15 (methyltransferase 15, mitochondrial 12S rRNA N4-cytidine)
- CD300E (CD300e molecule)
- SNRPD1 (small nuclear ribonucleoprotein D1 polypeptide)
- ELAVL1 (ELAV like RNA binding protein 1)
- LDHB (lactate dehydrogenase B)
- CPSF7 (cleavage and polyadenylation specific factor 7)
- RAF1 (Raf-1 proto-oncogene, serine/threonine kinase)
- FAM76B (family with sequence similarity 76 member B)
